Lens culinaris: curated Gene Ontology annotations
Source: UniProt-GOA
Evidence codes: IDA direct assay; ISS sequence or structural similarity; TAS traceable author statement

carbohydrate mediated signaling (biological process, GO:0009756)
- P02870 (Lectin): involved in, TAS PMID:8364026

calcium ion binding (molecular function, GO:0005509)
- P02870: enables, IDA PMID:7592736

carbohydrate binding (molecular function, GO:0030246)
- P02870: enables, IDA PMID:7592736

glucose-1-phosphate adenylyltransferase activity (molecular function, GO:0008878)
- D0ENL5 (Glucose-1-phosphate adenylyltransferase): enables, IDA PMID:23498860

manganese ion binding (molecular function, GO:0030145)
- P02870: enables, IDA PMID:7592736

primary methylamine oxidase activity (molecular function, GO:0008131)
- P49252 (Primary amine oxidase): enables, ISS

thiamine binding (molecular function, GO:0030975)
- P86782 (Albumin-2): enables, IDA PMID:21819123
